GO term: glucan 1,6-alpha-glucosidase activity
Species: Homo sapiens
Database: Gene Ontology annotations
Description: Catalysis of the hydrolysis of (1->6)-alpha-D-glucosidic linkages in (1->6)-alpha-D-glucans and derived oligosaccharides.
Identifier: GO:0043896
Synonyms: glucan-1,6-alpha-glucosidase activity
Parent terms: is a alpha-glucosidase activity
Aspect: molecular function
Evidence codes: IDA direct assay

Genes annotated directly (1):
- GAA (alpha glucosidase): enables, IDA PMID:24417
